autophagosome organization
Sus scrofa, Gene Ontology annotations

A process that is carried out at the cellular level which results in the assembly, arrangement of constituent parts, or disassembly of an autophagosome.

Identifier: GO:1905037
Synonyms: autophagic vacuole organization
Parent terms: is a vacuole organization; part of macroautophagy
Child terms with annotated genes: autophagosome assembly (59); regulation of autophagosome size (3)
Aspect: biological process
Evidence codes: IBA biological aspect of ancestor; IEA electronic annotation

Genes annotated directly (2):
- ATP13A2 (ATPase cation transporting 13A2): involved in, IEA
- BCAS3 (BCAS3 microtubule associated cell migration factor): involved in, IBA

Further genes annotated to more specific terms (61):
A0A4X1VC33, A0A5G2QRP7, AMBRA1, AP4M1, ATG10, ATG101, ATG12, ATG13, ATG14, ATG16L1, ATG16L2, ATG2A, ATG2B, ATG3, ATG4A, ATG4B, ATG4C, ATG4D, ATG5, ATG7, ATG9A, ATG9B, ATP2A2, BECN1, BECN2,
BNIP3, CLN3, DNAJC16, ELAPOR1, EMC6, GABARAPL2, IRGQ, LRBA, MAP1LC3C, PACS2, PIK3C3, RAB1A, RAB23, RAB33B, RAB43, RB1CC1, RETREG1, RETREG2, RETREG3, RUFY4, STING1, STX12, TCIRG1, TMEM41B, TP53INP1,
TP53INP2, TRAF6, TRIM32, UBQLN1, UBQLN2, ULK1, ULK2, ULK3, WDR45, WIPI1, WIPI2
